Organism: Homo sapiens
Source: Harmonizome dataset HMDB Metabolites of Enzymes
Set type: metabolite
Association: protein-metabolite associations by manual literature curation
Measurement: association by literature curation

Genes (34):
APOA1, APOA4, APOA5, APOB, APOC3, APOE, CD36, CEL, CES1, CETP, CPT1A, CPT1B, CPT2, DGAT1, DGAT2, LIPA, LIPC, LIPE, LIPF, LIPG, LPL, MGLL, MOGAT1, MOGAT2, MOGAT3,
MTTP, P4HB, PLB1, PNLIP, PNLIPRP1, PNLIPRP2, PNPLA3, PNPLA4, SLC27A1

Set: TG(18:1(11Z)/20:3(5Z,8Z,11Z)/20:3n6)
Link: http://www.hmdb.ca/metabolites/HMDB49333
